Organism: Homo sapiens
Source: DGIdb

Targets (11):
- PIK3CG (phosphatidylinositol-4,5-bisphosphate 3-kinase catalytic subunit gamma): inhibitor; ChEMBL, GuideToPharmacology
- PIK3CB (phosphatidylinositol-4,5-bisphosphate 3-kinase catalytic subunit beta): inhibitor; ChEMBL, GuideToPharmacology
- PIK3R1 (phosphoinositide-3-kinase regulatory subunit 1): inhibitor; ChEMBL
- PIK3R2 (phosphoinositide-3-kinase regulatory subunit 2): inhibitor; ChEMBL
- PIK3R3 (phosphoinositide-3-kinase regulatory subunit 3): inhibitor; ChEMBL
- PIK3R5 (phosphoinositide-3-kinase regulatory subunit 5): inhibitor; ChEMBL
- ACVRL1 (activin A receptor like type 1): inhibitor; ChEMBL, GuideToPharmacology
- PIK3CA (phosphatidylinositol-4,5-bisphosphate 3-kinase catalytic subunit alpha): inhibitor; ChEMBL, GuideToPharmacology, JAX-CKB
- PTEN (phosphatase and tensin homolog): JAX-CKB
- MTOR (mechanistic target of rapamycin kinase): inhibitor; ChEMBL, GuideToPharmacology
- PIK3CD (phosphatidylinositol-4,5-bisphosphate 3-kinase catalytic subunit delta): inhibitor; ChEMBL, GuideToPharmacology

Compound: PANULISIB
